Organism: Homo sapiens
Source: Enrichr library Azimuth 2023
Set type: marker genes of a cell type
Resource: https://azimuth.hubmapconsortium.org/

Genes (9):
- LUCAT1 (lung cancer associated transcript 1)
- SORL1 (sortilin related receptor 1)
- SLC25A37 (solute carrier family 25 member 37)
- EPHB1 (EPH receptor B1)
- GLT1D1 (glycosyltransferase 1 domain containing 1)
- CPPED1 (calcineurin like phosphoesterase domain containing 1)
- LRRK2 (leucine rich repeat kinase 2)
- KCNJ15 (potassium inwardly rectifying channel subfamily J member 15)
- MXD1 (MAX dimerization protein 1)

Set: Adipose-L1-Neutrophil
